Organism: Macaca mulatta
Source: Gene Ontology annotations
Aspect: biological process
Evidence codes: IBA biological aspect of ancestor

Genes annotated directly (1):
- SLC29A2 (solute carrier family 29 member 2): involved in, IBA

Further genes annotated to more specific terms (1):
- SLC29A3 (solute carrier family 29 member 3)

GO term: guanine transport
The directed movement of guanine, 2-amino-6-hydroxypurine, into, out of or within a cell, or between cells, by means of some agent such as a transporter or pore.
Identifier: GO:0015854
Parent terms: is a purine nucleobase transport
Child terms with annotated genes: guanine transmembrane transport (2)
